# PMC4419158-11306 2014 721 MOESM1 ESM.xlsx-Table S13-Table S13B Differentially Expressed Recon 1 Genes Genes Significantly Higher Expressed In CCRF-CEM Compared To Molt-4 Cells Up-Regulated

Organism: Homo sapiens
Source: Enrichr library Rummagene signatures
Set type: gene sets mined from supplementary tables of open-access papers
Resource: https://rummagene.com/

Labelled up (63):
- ACOT1 (acyl-CoA thioesterase 1)
- ACOT2 (acyl-CoA thioesterase 2)
- ACSL5 (acyl-CoA synthetase long chain family member 5)
- AGPAT2 (1-acylglycerol-3-phosphate O-acyltransferase 2)
- AGPAT3 (1-acylglycerol-3-phosphate O-acyltransferase 3)
- AKR1C1 (aldo-keto reductase family 1 member C1)
- AKR1C2 (aldo-keto reductase family 1 member C2)
- AKR1C3 (aldo-keto reductase family 1 member C3)
- AKR1C4 (aldo-keto reductase family 1 member C4)
- AKR7A2 (aldo-keto reductase family 7 member A2)
- AKR7A3 (aldo-keto reductase family 7 member A3)
- AKR7L (aldo-keto reductase family 7 like (gene/pseudogene))
- ALDH1B1 (aldehyde dehydrogenase 1 family member B1)
- ALDH9A1 (aldehyde dehydrogenase 9 family member A1)
- C1GALT1 (core 1 synthase, glycoprotein-N-acetylgalactosamine 3-beta-galactosyltransferase 1)
- COXFA4 (cytochrome c oxidase associated subunit FA4)
- CPT1A (carnitine palmitoyltransferase 1A)
- CTPS2 (CTP synthase 2)
- DLAT (dihydrolipoamide S-acetyltransferase)
- DPM2 (dolichyl-phosphate mannosyltransferase subunit 2, regulatory)
- ELOVL4 (ELOVL fatty acid elongase 4)
- ENGASE (endo-beta-N-acetylglucosaminidase)
- ETFA (electron transfer flavoprotein subunit alpha)
- FAH (fumarylacetoacetate hydrolase)
- FDPS (farnesyl diphosphate synthase)
- G6PC3 (glucose-6-phosphatase catalytic subunit 3)
- GALC (galactosylceramidase)
- GALNT10 (polypeptide N-acetylgalactosaminyltransferase 10)
- GALNT6 (polypeptide N-acetylgalactosaminyltransferase 6)
- GBE1 (1,4-alpha-glucan branching enzyme 1)
- GPD2 (glycerol-3-phosphate dehydrogenase 2)
- GPX1 (glutathione peroxidase 1)
- GYG1 (glycogenin 1)
- HCST (hematopoietic cell signal transducer)
- HS3ST4 (heparan sulfate-glucosamine 3-sulfotransferase 4)
- INPP1 (inositol polyphosphate-1-phosphatase)
- ISYNA1 (inositol-3-phosphate synthase 1)
- MCCC2 (methylcrotonyl-CoA carboxylase subunit 2)
- PCCA (propionyl-CoA carboxylase subunit alpha)
- PDE3B (phosphodiesterase 3B)
- PDE6G (phosphodiesterase 6G)
- PKM (pyruvate kinase M1/2)
- PLCB1 (phospholipase C beta 1)
- PLCH1 (phospholipase C eta 1)
- PTGR3 (prostaglandin reductase 3)
- PYGL (glycogen phosphorylase L)
- SH3BP1 (SH3 domain binding protein 1)
- SLC18A2 (solute carrier family 18 member A2)
- SLC25A13 (solute carrier family 25 member 13)
- SLC2A13 (solute carrier family 2 member 13)
- SLC38A5 (solute carrier family 38 member 5)
- SLCO3A1 (solute carrier organic anion transporter family member 3A1)
- SMPD3 (sphingomyelin phosphodiesterase 3)
- ST3GAL1 (ST3 beta-galactoside alpha-2,3-sialyltransferase 1)
- ST6GALNAC3 (ST6 N-acetylgalactosaminide alpha-2,6-sialyltransferase 3)
- SULT1A1 (sulfotransferase family 1A member 1)
- SULT1A2 (sulfotransferase family 1A member 2)
- SULT1A3 (sulfotransferase family 1A member 3)
- SULT1A4 (sulfotransferase family 1A member 4)
- TCIRG1 (T cell immune regulator 1, ATPase H+ transporting V0 subunit a3)
- TST (thiosulfate sulfurtransferase)
- UCK2 (uridine-cytidine kinase 2)
- XYLT1 (xylosyltransferase 1)

Study: PMC4419158
